Relations of Homo sapiens EXOC1 in curated interaction databases, through Pathway Commons

EXOC1 interacts with ACADL (IntAct) [PMID 31413325]; ACTN2 (IntAct) [PMID 31413325]; ANKRD36B (IntAct) [PMID 31413325]; APLNR (IntAct/BioGRID) [PMID 28514442, 33961781]; ARHGEF4 (IntAct) [PMID 31413325]; ARHGEF7 (IntAct/BioGRID) [PMID 28514442, 33961781]; ASAP1 (IntAct) [PMID 31413325]; ATF4 (IntAct) [PMID 32296183]; ATG14 (BioGRID) [PMID 21241894]; ATG16L1 (BioGRID) [PMID 37689310]; BLOC1S2 (IntAct/BioGRID) [PMID 28514442, 33961781]; BLOC1S4 (IntAct/BioGRID) [PMID 28514442, 33961781]; BSG (BioGRID) [PMID 26186194]; C1orf216 (IntAct) [PMID 31413325]; C3orf18 (BioGRID) [PMID 33961781]; C9orf78 (BioGRID) [PMID 35241646]; CA14 (BioGRID) [PMID 26186194]; CADPS (IntAct) [PMID 31413325]; CAMSAP2 (IntAct) [PMID 31413325]; CAVIN1 (IntAct/BioGRID) [PMID 28514442, 33961781]; CCDC122 (IntAct/BioGRID) [PMID 28514442]; CCDC14 (IntAct) [PMID 31413325]; CCDC146 (IntAct) [PMID 31413325]; CCDC170 (IntAct) [PMID 31413325]; CCDC6 (IntAct/BioGRID) [PMID 28514442, 33961781].
EXOC1 interacts with CCDC88A (IntAct/BioGRID) [PMID 17043677, 31413325]; CCDC93 (IntAct/BioGRID) [PMID 17043677, 31413325]; CCHCR1 (IntAct/BioGRID) [PMID 28514442, 32296183, 33961781]; CCSER2 (IntAct/BioGRID) [PMID 17043677, 31413325]; CD274 (BioGRID) [PMID 26186194]; CDC5L (IntAct/BioGRID) [PMID 17043677, 31413325]; CDK5RAP2 (IntAct) [PMID 31413325]; CEP295 (IntAct/BioGRID) [PMID 17043677, 31413325]; CFAP184 (BioGRID) [PMID 33961781]; CFTR (IntAct) [PMID 36012204]; CHAMP1 (IntAct) [PMID 31413325]; CLOCK (IntAct/BioGRID) [PMID 28514442, 33961781]; COG5 (IntAct) [PMID 31413325]; COG6 (IntAct/BioGRID) [PMID 28514442, 33961781]; COLEC12 (IntAct/BioGRID) [PMID 17043677, 31413325]; CXCR4 (BioGRID) [PMID 33961781]; DDRGK1 (BioGRID) [PMID 32807901]; DIABLO (BioGRID) [PMID 35941108]; DISC1 (IntAct/BioGRID) [PMID 17043677, 31413325]; DST (IntAct/BioGRID) [PMID 17043677, 31413325]; DTNBP1 (IntAct/BioGRID) [PMID 26186194, 28514442, 33961781]; EDNRB (IntAct/BioGRID) [PMID 28514442]; EFNA4 (BioGRID) [PMID 33961781]; EIPR1 (IntAct/BioGRID) [PMID 27173435, 28514442, 33961781]; EPC1 (IntAct) [PMID 31413325].
EXOC1 interacts with ESR2 (BioGRID) [PMID 29509190]; EXOC2 (IntAct/DIP/BioGRID/HPRD) [PMID 9655500, 14525976, 19885391, 26344197, 27173435, 28514442 and 3 more]; EXOC3 (IntAct/BioGRID/HPRD) [PMID 9655500, 26344197, 27173435, 28514442, 33961781, 35831314]; EXOC3L1 (BioGRID) [PMID 33961781]; EXOC4 (IntAct/DIP/BioGRID/HPRD) [PMID 9655500, 14525976, 17043677, 19885391, 19889837, 26344197 and 5 more]; EXOC5 (IntAct/BioGRID/HPRD) [PMID 9655500, 14525976, 27173435, 28514442, 33961781, 35831314]; EXOC6 (IntAct/BioGRID) [PMID 27173435, 28514442, 33961781, 35831314]; EXOC6B (IntAct/BioGRID) [PMID 27173435, 28514442, 33961781]; EXOC7 (IntAct/BioGRID/HPRD) [PMID 9655500, 27173435, 28514442, 33961781, 35831314]; EXOC8 (IntAct/BioGRID/HPRD) [PMID 9655500, 27173435, 28514442, 33961781, 35831314]; FAM9C (BioGRID) [PMID 33961781]; FKBP15 (IntAct/BioGRID) [PMID 28514442, 33961781]; FNBP1L (IntAct) [PMID 31413325]; GIT1 (IntAct/BioGRID) [PMID 28514442, 33961781]; GIT2 (IntAct/BioGRID) [PMID 28514442, 33961781]; GOLGA4 (IntAct/BioGRID) [PMID 17043677, 28514442, 31413325, 33961781]; GOLGA5 (IntAct/BioGRID) [PMID 28514442, 33961781]; GPR17 (BioGRID) [PMID 33961781]; GPR182 (BioGRID) [PMID 33961781]; GRIPAP1 (IntAct/BioGRID) [PMID 28514442, 31413325, 33961781]; GYPA (BioGRID) [PMID 33961781]; HECTD1 (BioGRID) [PMID 33711283]; HNF4A (BIND) [PMID 14988562]; HRAS (BioGRID) [PMID 30442766]; HSPA8 (BioGRID) [PMID 32687490].
EXOC1 interacts with IFT81 (IntAct) [PMID 31413325]; IKBIP (IntAct/BioGRID) [PMID 28514442]; IL1R2 (IntAct/BioGRID) [PMID 28514442, 33961781]; IQCB1 (IntAct/BioGRID) [PMID 21565611, 27173435, 28514442, 33961781]; ITPR2 (IntAct) [PMID 31413325]; ITSN1 (IntAct) [PMID 35914814]; JUN (IntAct/BioGRID) [PMID 28514442, 33961781]; KANSL1 (BioGRID) [PMID 17043677]; KANSL1L (IntAct) [PMID 31413325]; KDM1A (IntAct/BioGRID) [PMID 17043677, 31413325]; KIF21A (IntAct) [PMID 31413325]; KIF3B (IntAct) [PMID 31413325]; KIF5A (IntAct/BioGRID) [PMID 17043677, 28514442, 31413325, 33961781]; KIF5B (IntAct/BioGRID) [PMID 28514442, 33961781]; KIF5C (IntAct/BioGRID) [PMID 28514442, 33961781]; KIR2DS2 (BioGRID) [PMID 26186194]; KRAS (BioGRID) [PMID 30442766, 34079125]; KXD1 (IntAct/BioGRID) [PMID 28514442, 31413325, 33961781]; LAMA5 (IntAct) [PMID 31413325]; LTN1 (IntAct) [PMID 31413325]; LUC7L2 (IntAct/BioGRID) [PMID 17043677, 31413325]; MACF1 (IntAct/BioGRID) [PMID 17043677, 31413325]; MED4 (IntAct/BioGRID) [PMID 25281560]; MLLT10 (IntAct) [PMID 31413325]; MRPL58 (IntAct) [PMID 31413325].
EXOC1 interacts with MTNR1A (IntAct/BioGRID) [PMID 26514267]; MYC (IntAct/BioGRID) [PMID 17353931, 29467282]; NAV1 (IntAct) [PMID 31413325]; NCKAP5L (IntAct/BioGRID) [PMID 28514442, 33961781]; NDC80 (IntAct/BioGRID) [PMID 28514442, 33961781]; NRAS (BioGRID) [PMID 30442766]; NTRK1 (BioGRID) [PMID 25921289]; NUF2 (IntAct/BioGRID) [PMID 17043677, 28514442, 31413325, 33961781]; NUMA1 (IntAct) [PMID 31413325]; NUP54 (IntAct/BioGRID) [PMID 28514442, 31413325, 32296183, 33961781]; PCNT (IntAct/BioGRID) [PMID 28514442, 33961781]; PHF21A (IntAct/BioGRID) [PMID 28514442, 33961781]; PLEKHA4 (BioGRID) [PMID 31091453]; POTEE (IntAct/BioGRID) [PMID 28514442, 33961781]; PRG4 (HPRD) [PMID 9655500, 14525976]; PRKN (BioGRID) [PMID 35256949]; PROM1 (IntAct) [PMID 31413325]; RAB11A (BioGRID) [PMID 34079125]; RABEP1 (IntAct/BioGRID) [PMID 28514442, 33961781]; RABEP2 (IntAct/BioGRID) [PMID 27173435, 28514442, 33961781]; RABGAP1L (IntAct/BioGRID) [PMID 28514442, 33961781]; RABGEF1 (IntAct/BioGRID) [PMID 28514442, 33961781]; RALA (HPRD) [PMID 11406615]; RALB (IntAct/BioGRID) [PMID 27173435]; RB1CC1 (BioGRID) [PMID 21241894].
EXOC1 interacts with RESF1 (IntAct/BioGRID) [PMID 17043677, 31413325]; RUBCN (BioGRID) [PMID 21241894]; RUFY2 (IntAct) [PMID 31413325]; S100A6 (BioGRID) [PMID 33961781]; SCN2B (BioGRID) [PMID 26186194]; SFR1 (IntAct/BioGRID) [PMID 17043677, 31413325]; SH3BP5 (IntAct/BioGRID) [PMID 17043677, 31413325]; SIKE1 (IntAct/BioGRID) [PMID 28514442, 33961781]; SNAP29 (IntAct/BioGRID) [PMID 26186194, 27173435]; SNAPIN (IntAct/BioGRID) [PMID 23414517, 28514442, 31413325, 33961781]; SNW1 (IntAct/BioGRID) [PMID 20467437]; SNX18 (IntAct) [PMID 31413325]; SPTAN1 (IntAct/BioGRID) [PMID 17043677, 31413325]; SRGAP1 (IntAct) [PMID 31413325]; SRGAP2 (IntAct/BioGRID) [PMID 17043677, 31413325]; STAU1 (BioGRID) [PMID 36232890]; STRN (IntAct/BioGRID) [PMID 28514442]; STRN3 (IntAct/BioGRID) [PMID 28514442, 33961781]; SYBU (IntAct/BioGRID) [PMID 17043677, 31413325]; SYNE1 (IntAct) [PMID 31413325]; SYNE2 (IntAct) [PMID 31413325]; TAB2 (IntAct) [PMID 31413325]; TEKT2 (IntAct) [PMID 31413325]; TFRC (BioGRID) [PMID 34709727]; THAP11 (IntAct/BioGRID) [PMID 28514442, 33961781].
EXOC1 interacts with THAP5 (IntAct) [PMID 31413325]; THAP7 (IntAct/BioGRID) [PMID 26186194, 28514442, 33961781]; TMED1 (IntAct/BioGRID) [PMID 27173435]; TMEFF1 (BioGRID) [PMID 26186194]; TNFRSF8 (IntAct/BioGRID) [PMID 28514442, 33961781]; TNFSF13B (IntAct/BioGRID) [PMID 30833792]; TNIP1 (IntAct/BioGRID) [PMID 28514442, 33961781]; TRAF3IP1 (IntAct/BioGRID) [PMID 17043677, 31413325]; TRIM32 (IntAct/BioGRID) [PMID 27173435, 28514442, 33961781]; TRIM67 (IntAct/BioGRID) [PMID 31413325, 33378226, 36215168]; TRIM9 (IntAct/BioGRID) [PMID 17043677, 31413325, 33378226]; TRIO (IntAct/BioGRID) [PMID 17043677, 31413325]; TSKS (IntAct/BioGRID) [PMID 28514442, 33961781]; TTC3 (IntAct) [PMID 31413325]; TUFT1 (IntAct/BioGRID) [PMID 28514442, 33961781]; UNC13B (IntAct) [PMID 31413325]; UNC93B1 (IntAct/BioGRID) [PMID 30833792]; USP4 (IntAct/BioGRID) [PMID 28514442, 33961781]; VIRMA (BioGRID) [PMID 29507755]; VPS50 (IntAct/BioGRID) [PMID 28514442, 33961781]; VPS51 (IntAct/BioGRID) [PMID 28514442, 33961781]; VPS53 (IntAct/BioGRID) [PMID 28514442, 33961781]; VTI1B (IntAct/BioGRID) [PMID 27173435]; WASHC1 (IntAct) [PMID 24344185]; WHAMMP3 (BioGRID) [PMID 33961781].
EXOC1 interacts with WWC1 (IntAct/DIP) [PMID 19885391]; ZRANB1 (BioGRID) [PMID 35944360]; ZWINT (IntAct/BioGRID) [PMID 28514442, 33961781].
EXOC1 is in a complex with EXOC2 (IntAct/CORUM) [PMID 11493706, 14681455, 22420621, 25964651, 26240175]; EXOC3 (IntAct/CORUM) [PMID 11493706, 14681455, 22420621, 25964651, 26240175]; EXOC4 (IntAct/CORUM) [PMID 11493706, 14681455, 22420621, 25964651, 26240175]; EXOC5 (IntAct/CORUM) [PMID 11493706, 14681455, 22420621, 25964651, 26240175]; EXOC6 (IntAct/CORUM) [PMID 11493706, 14681455, 22420621, 25964651, 26240175]; EXOC6B (IntAct) [PMID 14681455, 22420621, 26240175]; EXOC7 (IntAct/CORUM) [PMID 11493706, 14681455, 22420621, 25964651, 26240175]; EXOC8 (IntAct/CORUM) [PMID 11493706, 14681455, 22420621, 25964651, 26240175].